SF3b complex (SF3b)
Therapeutic Target Database, clinical trial target

Gene: SF3B1-SF3B2-SF3B3-SF3B4-SF3B5-SF3B6

Drugs by highest clinical status
Phase 1: H3B-8800
